microRNA set: PURA
Species: Homo sapiens
Database: miEAA, NPInter mature

microRNAs (213):
hsa-miR-548o-3p, hsa-miR-4271, hsa-miR-1207-3p, hsa-miR-526b-3p, hsa-miR-618, hsa-miR-138-2-3p, hsa-miR-374a-3p, hsa-miR-584-5p, hsa-miR-3115, hsa-miR-4289, hsa-miR-607, hsa-miR-577, hsa-miR-548a-3p, hsa-miR-609, hsa-miR-3134, hsa-miR-93-3p, hsa-miR-3161, hsa-miR-222-3p, hsa-miR-524-3p, hsa-miR-1293, hsa-miR-221-3p, hsa-miR-129-2-3p, hsa-miR-199b-3p, hsa-miR-4305, hsa-miR-106a-3p,
hsa-miR-1237-3p, hsa-miR-556-3p, hsa-miR-32-3p, hsa-miR-3119, hsa-miR-643, hsa-miR-183-3p, hsa-miR-29b-2-5p, hsa-miR-30c-1-3p, hsa-miR-3175, hsa-miR-20a-3p, hsa-miR-452-3p, hsa-miR-124-3p, hsa-miR-569, hsa-miR-363-3p, hsa-miR-4676-3p, hsa-miR-1287-5p, hsa-miR-4330, hsa-miR-942-5p, hsa-miR-216b-5p, hsa-miR-3143, hsa-miR-2110, hsa-miR-510-5p, hsa-miR-708-3p, hsa-miR-543, hsa-miR-3183,
hsa-miR-298, hsa-miR-4264, hsa-miR-3182, hsa-miR-4307, hsa-miR-548f-3p, hsa-miR-512-3p, hsa-miR-597-5p, hsa-miR-1184, hsa-miR-409-3p, hsa-miR-106b-3p, hsa-miR-633, hsa-miR-3154, hsa-miR-153-3p, hsa-miR-558, hsa-miR-1283, hsa-miR-589-3p, hsa-miR-3165, hsa-miR-3129-5p, hsa-miR-147a, hsa-miR-26a-2-3p, hsa-miR-548c-3p, hsa-miR-592, hsa-miR-552-3p, hsa-miR-369-3p, hsa-miR-381-3p,
hsa-miR-623, hsa-miR-30b-3p, hsa-miR-1323, hsa-miR-625-3p, hsa-miR-520d-3p, hsa-miR-889-3p, hsa-miR-1206, hsa-miR-4322, hsa-miR-936, hsa-miR-107, hsa-miR-31-3p, hsa-miR-135a-3p, hsa-miR-150-3p, hsa-miR-101-3p, hsa-miR-620, hsa-miR-216a-3p, hsa-miR-603, hsa-miR-22-3p, hsa-miR-3135a, hsa-miR-494-3p, hsa-miR-544a, hsa-miR-3138, hsa-miR-302b-3p, hsa-miR-26b-3p, hsa-miR-503-5p,
hsa-miR-4261, hsa-miR-137-3p, hsa-miR-570-3p, hsa-miR-223-3p, hsa-miR-342-3p, hsa-miR-410-3p, hsa-miR-1284, hsa-miR-126-3p, hsa-miR-33a-3p, hsa-miR-922, hsa-miR-325, hsa-miR-1297, hsa-miR-20b-3p, hsa-miR-424-3p, hsa-miR-3163, hsa-miR-202-3p, hsa-miR-6838-5p, hsa-miR-380-3p, hsa-miR-142-3p, hsa-miR-513a-3p, hsa-miR-4315, hsa-miR-1270, hsa-miR-4284, hsa-miR-302d-3p, hsa-miR-144-3p,
hsa-miR-2117, hsa-miR-432-3p, hsa-miR-656-3p, hsa-miR-338-3p, hsa-miR-330-3p, hsa-miR-1261, hsa-miR-411-3p, hsa-miR-4291, hsa-miR-3120-3p, hsa-miR-644a, hsa-miR-24-2-5p, hsa-miR-892c-3p, hsa-miR-21-3p, hsa-miR-1197, hsa-miR-3185, hsa-miR-200b-3p, hsa-miR-4274, hsa-miR-300, hsa-miR-187-3p, hsa-miR-19a-3p, hsa-miR-501-3p, hsa-miR-490-3p, hsa-miR-3145-3p, hsa-miR-140-3p, hsa-miR-500a-3p,
hsa-miR-520f-3p, hsa-miR-15b-3p, hsa-miR-675-3p, hsa-miR-195-3p, hsa-miR-3149, hsa-miR-27a-3p, hsa-miR-3173-3p, hsa-miR-24-1-5p, hsa-miR-514a-3p, hsa-miR-1301-3p, hsa-miR-590-3p, hsa-miR-616-3p, hsa-miR-200a-3p, hsa-miR-29a-3p, hsa-miR-15a-3p, hsa-miR-5590-3p, hsa-miR-548e-3p, hsa-miR-1208, hsa-miR-193b-3p, hsa-miR-548n, hsa-miR-214-3p, hsa-miR-497-3p, hsa-miR-374b-3p, hsa-miR-130b-3p, hsa-miR-646,
hsa-miR-562, hsa-miR-2053, hsa-miR-379-3p, hsa-miR-204-5p, hsa-miR-3192-5p, hsa-miR-103a-2-5p, hsa-miR-217-5p, hsa-miR-4277, hsa-miR-448, hsa-miR-576-3p, hsa-miR-466, hsa-miR-575, hsa-miR-30c-2-3p, hsa-miR-519d-3p, hsa-miR-199a-3p, hsa-miR-17-3p, hsa-miR-582-3p, hsa-miR-331-3p, hsa-miR-136-3p, hsa-miR-383-5p, hsa-miR-887-3p, hsa-miR-128-3p, hsa-miR-548k, hsa-miR-1183, hsa-miR-545-3p,
hsa-miR-29c-3p, hsa-miR-548l, hsa-miR-614, hsa-miR-764, hsa-miR-27b-3p, hsa-miR-211-5p, hsa-miR-16-2-3p, hsa-miR-367-3p, hsa-miR-761, hsa-miR-129-1-3p, hsa-miR-425-3p, hsa-miR-4328, hsa-miR-16-1-3p
